GO term: response to anisomycin
Species: Macaca mulatta
Database: Gene Ontology annotations
Description: Any process that results in a change in state or activity of a cell or an organism (in terms of movement, secretion, enzyme production, gene expression, etc.) as a result of an anisomycin stimulus.
Identifier: GO:0072739
Parent terms: is a response to chemical
Child terms with annotated genes: cellular response to anisomycin (3)
Aspect: biological process
Evidence codes: IEA electronic annotation

Genes annotated directly (1):
- KAT7 (lysine acetyltransferase 7): involved in, IEA

Further genes annotated to more specific terms (3):
- MAPK13 (mitogen-activated protein kinase 13)
- ATF2 (activating transcription factor 2)
- JUN (Jun proto-oncogene, AP-1 transcription factor subunit)
